Disease: brachydactyly type A2
Species: Homo sapiens
Database: Rat Genome Database disease ontology annotations
Description: A brachydactyly characterized by autosomal dominant inheritance of malformations of the middle phalanx of the index finger and anomalies of the second toe that has material basis in heterozygous mutation in the BMPR1B gene on chromosome 4q or in the GDF5 gene on chromosome 20q11 or heterozygous duplication in a regulatory element of BMP2 on chromosome 20p12.
Identifier: DOID:0110965
Synonyms: BDA2; brachymesophalangy 2; brachymesophalangy II; Mohr-Wriedt type brachydactyly
Parent terms: is a brachydactyly; is a autosomal dominant disease
Evidence codes: EXP inferred from experiment; IAGP association of genotype and phenotype; ISS sequence or structural similarity

Genes annotated directly (3):
- BMP2 (bone morphogenetic protein 2): EXP from CTD; IAGP from ClinVar; IAGP from OMIM; 1 more
- BMPR1B (bone morphogenetic protein receptor type 1B): EXP from CTD; IAGP from ClinVar; IAGP from OMIM; 4 more
- GDF5 (growth differentiation factor 5): EXP from CTD; IAGP from OMIM; IAGP from ClinVar PMID:12121354; 1 more
